# multiple cytoplasmic cavities early emb WBPhenotype:0001083

Organism: Caenorhabditis elegans
Source: WormEnrichr library RNAi Phenotypes WormBase 2018
Set type: genes associated with a phenotype

Genes (35):
- glp-1 (glp-1/Notch intracellular domain)
- cye-1 (G1/S-specific cyclin-E)
- klp-16 (Kinesin motor domain-containing protein)
- mcm-6 (DNA replication licensing factor mcm-6)
- lig-1 (DNA ligase 1)
- wdr-20 (WD repeat-containing protein 20 homolog;WD_REPEATS_REGION domain-containing protein)
- ran-3 (Regulator of chromosome condensation)
- pold-1 (DNA polymerase delta catalytic subunit)
- cyb-1 (G2/mitotic-specific cyclin-B1)
- bub-1 (Mitotic checkpoint serine/threonine-protein kinase bub-1)
- pri-1 (DNA primase small subunit)
- rpn-9 (26S proteasome non-ATPase regulatory subunit 13)
- hmp-2 (Armadillo/beta-catenin-like repeat protein;Beta-catenin-like protein hmp-2)
- ndc-80 (Kinetochore protein ndc-80)
- lrr-1 (PIF1/LRR1 pleckstrin homology domain-containing protein)
- rpb-11 (putative DNA-directed RNA polymerase II subunit RPB11)
- T24C4.5 (DNA primase)
- mcm-3 (DNA replication licensing factor MCM3)
- smc-4 (Structural maintenance of chromosomes protein 4)
- mfap-1 (Microfibrillar-associated protein 1)
- cdc-48.1 (Transitional endoplasmic reticulum ATPase homolog 1)
- eftu-2 (Tr-type G domain-containing protein)
- ruvb-2 (RuvB-like 2)
- rfc-3 (Replication factor C subunit 3)
- pcn-1 (Proliferating cell nuclear antigen)
- cyb-2.1 (G2/mitotic-specific cyclin-B)
- klp-15 (Kinesin motor domain-containing protein)
- knl-3 (Kinetochore NuLl)
- cyb-2.2 (Cyclin N-terminal domain-containing protein)
- aos-1 (SUMO-activating enzyme subunit aos-1)
- mcm-5 (DNA replication licensing factor mcm-5)
- cdc-48.2 (Transitional endoplasmic reticulum ATPase homolog 2)
- cdc-5L (Cell division cycle 5-like protein)
- dli-1 (Dynein light intermediate chain)
- pri-2 (DNA primase large subunit)
